# GOCC_AUTOPHAGOSOME_MEMBRANE

Organism: Mus musculus
Source: MSigDB 2026.2.Mm, GO cellular component

autophagosome membrane

Members (56):
- Calcoco2 (calcium binding and coiled-coil domain 2)
- Vmp1 (vacuole membrane protein 1)
- Prkd1 (protein kinase D1)
- Chmp6 (charged multivesicular body protein 6)
- Igtp (interferon gamma induced GTPase)
- Irgm2 (immunity-related GTPase family M member 2)
- Tmem150b (transmembrane protein 150B)
- Chmp5 (charged multivesicular body protein 5)
- Gabarapl2 (GABA type A receptor associated protein like 2)
- Rb1cc1 (RB1-inducible coiled-coil 1)
- Sting1 (stimulator of interferon response cGAMP interactor 1)
- Tecpr1 (tectonin beta-propeller repeat containing 1)
- Rab2b (RAB2B, member RAS oncogene family)
- Jmy (junction-mediating and regulatory protein)
- Lamp1 (lysosomal-associated membrane protein 1)
- Wipi1 (WD repeat domain, phosphoinositide interacting 1)
- Ykt6 (YKT6 v-SNARE homolog (S. cerevisiae))
- Rab30 (RAB30, member RAS oncogene family)
- Map1lc3b (microtubule-associated protein 1 light chain 3 beta)
- Chmp1a (charged multivesicular body protein 1A)
- Wdfy3 (WD repeat and FYVE domain containing 3)
- Chmp2b (charged multivesicular body protein 2B)
- Snap29 (synaptosomal-associated protein 29)
- Irgm1 (immunity-related GTPase family M member 1)
- Rab2a (RAB2A, member RAS oncogene family)
- Uvrag (UV radiation resistance associated gene)
- Ulk1 (unc-51 like kinase 1)
- Atp6ap2 (ATPase, H+ transporting, lysosomal accessory protein 2)
- Atg12 (autophagy related 12)
- Rab24 (RAB24, member RAS oncogene family)
- Entpd4 (ectonucleoside triphosphate diphosphohydrolase 4)
- Atp13a2 (ATPase type 13A2)
- Gabarapl1 (GABA type A receptor associated protein like 1)
- Atg4b (autophagy related 4B, cysteine peptidase)
- Atg14 (autophagy related 14)
- Chmp4b (charged multivesicular body protein 4B)
- Sh3glb1 (SH3-domain GRB2-like B1 (endophilin))
- Atg16l1 (autophagy related 16 like 1)
- Chmp3 (charged multivesicular body protein 3)
- Mcoln3 (mucolipin 3)
- Chmp2a (charged multivesicular body protein 2A)
- Gabarap (gamma-aminobutyric acid receptor associated protein)
- Rubcnl (RUN and cysteine rich domain containing beclin 1 interacting protein like)
- Chmp7 (charged multivesicular body protein 7)
- Tmem74 (transmembrane protein 74)
- Wdr81 (WD repeat domain 81)
- Tex264 (testis expressed gene 264 ER-phagy receptor)
- Rab39b (RAB39B, member RAS oncogene family)
- Map1lc3a (microtubule-associated protein 1 light chain 3 alpha)
- Tm9sf1 (transmembrane 9 superfamily member 1)
- Lamp2 (lysosomal-associated membrane protein 2)
- Chmp1b (charged multivesicular body protein 1B)
- Stx17 (syntaxin 17)
- Rab7 (RAB7, member RAS oncogene family)
- Rpn2 (ribophorin II)
- Chmp4c (charged multivesicular body protein 4C)

Exact source: GO:0000421
